# heparan-alpha-glucosaminide N-acetyltransferase activity

Organism: Sus scrofa
Source: Gene Ontology annotations
Aspect: molecular function
Evidence codes: IBA biological aspect of ancestor

Catalysis of the reaction: alpha-D-glucosaminyl-[heparan sulfate](n) + acetyl-CoA = N-acetyl-alpha-D-glucosaminyl-[heparan sulfate](n) + CoA + H+.

Genes annotated directly (2):
- HGSNAT (heparan-alpha-glucosaminide N-acetyltransferase): enables, IBA
- LOC100154844 (heparan-alpha-glucosaminide N-acetyltransferase): enables, IBA

Identifier: GO:0015019
Parent terms: is a N-acetyltransferase activity
